# abnormal anatomical axis

Organism: Xenopus tropicalis
Source: Xenbase phenotype annotations

Abnormality of anatomical axis.

Genes whose perturbation gives this phenotype (3):
- clk2 (CDC like kinase 2): morpholino injection PMID:34146908
- clk1 (CDC like kinase 1): morpholino injection PMID:34146908
- clk3 (CDC like kinase 3): morpholino injection PMID:34146908

Identifier: XPO:0107258
Synonyms: abnormality of anatomical axis
